Organism: Mus musculus
Source: SMPDB, Enrichment Map gene sets
Note: members projected from human orthologs

Genes (16):
Atp5f1a, Atp5f1b, Atp5f1c, Atp5f1d, Atp5pb, Gpd2, mt-Atp6, mt-Co1, Ndufa1, Sdha, Sdhb, Sdhc, Sdhd, Slc25a4, Slc37a4, Uqcrc1

Pathway: Mitochondrial Electron Transport Chain
Identifier: SMP0000355
